GO term: spinal cord dorsal/ventral patterning
Species: Macaca mulatta
Database: Gene Ontology annotations
Description: The process that regulates the coordinated growth and differentiation that establishes the non-random dorsal-ventral spatial arrangement of the spinal cord.
Identifier: GO:0021513
Synonyms: spinal cord dorsal-ventral patterning; spinal cord dorsoventral patterning
Parent terms: is a dorsal/ventral pattern formation; part of spinal cord patterning
Child terms with annotated genes: ventral spinal cord interneuron fate commitment (3)
Aspect: biological process
Evidence codes: IEA electronic annotation

Genes annotated directly (2):
- SMO (smoothened, frizzled class receptor): involved in, IEA
- CHRD (chordin): involved in, IEA

Further genes annotated to more specific terms (3):
- ASCL1 (achaete-scute family bHLH transcription factor 1)
- DLL4 (delta like canonical Notch ligand 4)
- FOXN4 (forkhead box N4)
